Organism: Homo sapiens
Source: Harmonizome dataset Roadmap Epigenomics Histone Modification Site Profiles
Set type: histone modification site profile
Association: gene-histone modification site profile associations by modification of histone near gene in cell or tissue
Measurement: histone DNA-binding by ChIP-seq

Genes (2162):
EXOSC8, CREG1, CTNS, GORAB, ACTR3, EMC3, MINDY4, POLR1G, CCNJ, CHM, CYCS, AARD, DRC1, EFEMP2, CDT1, GTF3A, EEPD1, GATAD1, ERAL1, BGLAP, BMAL1, GOLGA8B, ALG1, IFIH1, BRPF3,
LRATD2, GINS2, EHD4, DHX35, CCDC144BP, AFG3L1P, DENND4A, CRAT, HPS4, CSAD, BCAS3, FBXL14, HSP90B1, ICAM1, FKBP5, CIMIP5, ARID4B, GABPB1-IT1, CPAP, AP1S2, ABTB2, CYP2U1, ATP6V0A1, CSRP2, DHRS3,
ARHGEF17, CLIP2, HADHB, ITGB3BP, HOXD1, ERN1, FLJ37035, AGBL3, GLMP, FAM216A, AFG3L2, GMNC, H2AC17, CENPK, C5orf15, A4GALT, CHST6, FANCC, BCAM, RIOX1, GINM1, HYAL3, COPG2, DHTKD1, ARL15,
ABLIM2, CDCA5, ASNS, DHX57, EPC2, C17orf75, HUS1, FZD9, ERICH6, ANAPC10, HSPBP1, GNMT, DAPK1, IKZF5, GAA, FRMPD4, STYXL2, ARG2, CNNM3, BBS1, QTGAL, AMZ2P1, CFAP221, CIMIP6, IGFBP3,
ANKRD12, GPC4, ANKRD18B, COPS2, DHODH, CCDC13, ASF1A, GNS, EGFEM1P, HMG20B, ARSG, FANCM, MTRFR, DBT, PCOTH, WASHC2A, ACTR10, AMIGO2, CYP4V2, CNEP1R1, ILK, ESPL1, ARTN, COL7A1, NOCT,
FAM120AOS, EIF2S1, B3GNT4, EME1, INGX, CSTPP1, MAIP1, CD302, COMMD8, BBIP1, ESM1, BAALC-AS2, ENPP5, APOOL, ANXA11, ZNF473CR, HACD2, GSS, GLT8D2, CLBA1, CBX8, C18orf54, HNRNPA1L2, ITCH, JAK3,
FHOD3, ALAS1, ARL2-SNX15, GPALPP1, IMMP1L, BBS4, EHD3, BBS2, DTX3, ESD, CPA6, ERGIC3, CCDC74B, GLIPR1, CCSAP, EMC7, EIF4B, ARID4A, RLIG1, AGO3, CCDC170, CDK8, CRISPLD1, SPOUT1, HINFP,
EMG1, C19orf25, CDAN1, GTF2A2, HTR2A, AHSA1, JMJD4, FKBP10, JOSD2, ATP11A, CMYA5, FTL, CLDN1, BAX, GPR39, ACCS, DDIT4L, CNPY4, DEAF1, ERG28, CIMIP2B, HSDL1, DHRS7, DCUN1D5, ARMH4,
GRK4, GMDS, CYB561A3, BCL2, ATP6V0E2, BAMBI, EHMT1, ABHD14A, EXOC4, CCDC92, CITED1, ANK3, COL24A1, ATOX1, ITPR1, CDK19, ANKS3, ADI1, GNAZ, ABT1, FGD3, DDX10, ARMC8, ERC1, BABAM2,
AIRIM, GTF2E1, ADIPOR2, GTF2H1, DDO, CASP8AP2, HGF, ALG8, CDC5L, IFIT5, BTBD9, BAIAP2, ICE2, CARD16, BMP2, GOLGB1, BBS7, CTDSP1, ABCD3, HACL1, ELMOD3, ABHD17C, COA1, MISO1, ERCC8,
GBF1, HPDL, AMER1, FLCN, IL1B, HOTTIP, TWNK, ERO1A, ANKLE2, GALE, HMGCL, DDX20, CPSF4, CDKN2AIP, HMGCS1, ABITRAM, FDXR, GART, FOXP1, GSTZ1, FGF1, BICC1, C2CD5, GALNS, EPHB2,
CNIH1, CEP57, DDX59, SPACA9, AUNIP, INTS6, FAM149A, BSCL2, HEBP2, BCCIP, ERCC4, GRPEL1, ACBD5, CA13, C1QTNF2, ATAD1, FNDC4, ANKRD42, CDKL2, LINC01621, CDNF, CRBN, ACE, TMEM250, PSMA3-AS1,
CFAP20DC, HERC1, ACADL, ATP10A, TENT5C, ARL14EP, CHSY1, CEP78, INPP5F, GPR161, EPHX4, FN3K, APOM, CCDC39, DOLK, C14orf119, DNPEP, B9D2, CEP19, ABAT, H4C2, BUD31, ARL1, INTS10, CA5B,
ISM1, HMGA1P7, DECR1, ACER3, GNAI3, IBTK, HDAC3, GGACT, CDCA4, ACOT4, CPNE2, CHFR, CTDSPL, HYKK, EFCAB6, ANKRD37, DTWD1, DIDO1, ADAMTS7, BRSK2, BCLAF1, C5orf22, ANKH, GAB1, CFDP1,
EMC8, GPR63, CXCL16, FBN2, CPOX, QNG1, INO80, HLCS, EP400, CCNYL1, GNE, FZD1, CASP6, DAGLA, GDPD3, BHMT2, BSN-DT, ATPAF2, HACD3, BMS1P4, CETN2, DHCR24, DRAM2, ACADSB, HTRA3,
CLCC1, CYB561D1, DHRS7B, CATSPERE, HCG11, DORIP1, DACH1, CCDC136, COMMD10, GTSE1, CFL1P1, CCDC18, FAXDC2, CHAC1, ABCB8, ENY2, FABP3, GPRASP3, CCDC169-SOHLH2, ANKS1A, EFHD2, DEMA1, CDKL4, HNRNPUL2-BSCL2, CDYL2,
INIP, C6orf52, CCNE2, DNALI1, MTNAP1, HSPA5, FBXL6, EMILIN1, CREG2, IGFBPL1, CRELD2, ABCB7, FHIT, FAM149B1, ITPR2, HPGD, DCK, EMC4, DYNLT3, FAM111A, EEF2KMT, AOPEP, EEF1G, ANKRD29, EML1,
INVS, ABCC1, AURKA, RBIS, FBXW2, GTF2H2C, CABYR, IPO8, HDAC9, APLP2, ALKBH1, AP5M1, COX11, ABCG4, AIDA, ARB2A, ZNF875, GPX3, CCDC184, FAM168A, APOBEC3F, GOLM2, FRS2, BDNF-AS, DDX12P,
CLP1, ERI2, BCR, CTSF, ISG20, CEP192, EARS2, IFT74, AHI1, EIF5A2, FAM50B, CACHD1, FBXW11, INTS15, CENPU, AGTPBP1, ISL2, GMEB2, CPE, DIPK1A, BTAF1, CEP44, C19orf73, FAM120B, CDS1,
EDEM1, GRHL1, DNASE1L1, BBS9, ANKRD27, TIMM29, ERMAP, AMIGO1, DRAM1, H3C11, DHRS4, DHX58, ERCC6L2, GPRIN1, CDK2AP2, CCDC87, CYP27A1, BMPR1B, WASHC2C, JMJD7-PLA2G4B, ARPC4, EEF1DP3, H2BC17, COPZ1, POU2AF3,
AGBL5, ERLIN2, IL17RB, WHRN, HIGD2A, EVI5L, ADRA1B, GALNT11, GTSE1-DT, CCDC102A, CDC123, IGSF3, HSDL2, FTCDNL1, DGUOK, ATF6, GMPPA, ALS2CL, CHD3, ATP5MG, IFNAR1, HPSE, CD9, IGSF9, C9orf40,
IFNLR1, HSD17B11, ALG10, FGF22, COL4A2, DHFR, FAM204A, DTNB, BDKRB2, ARHGAP42, FNBP1L, AGPS, GSTT1, TOP6BL, DPH6, IRAK3, ABCB10, TMEM267, HRH1, GPX1, BANK1, BAG1, CHMP5, CLN8, IP6K1,
CTDP1, COL23A1, CALB2, CNTN5, C1orf53, AP3B2, IQCB1, FANCL, C1S, ADISSP, ALG9, IDUA, ARMCX1, ACOT8, FAM185A, EPHX2, COL4A4, CHLSN, AK7, JPH1, ALKBH4, CHDH, FEZ1, ADPGK, FAM86C2P,
GLIPR2, AGA, BOP1, CLPTM1L, CD63, E2F6, GLIPR1L2, H4C1, DNAJC18, CRABP2, ADAM22, CHKA, DARS2, IFT22, CCDC134, INAVA, CDC20B, ADAMTSL5, ART5, COBLL1, CAB39L, GNB4, DPY19L2P2, CUL4A, APLP1,
CHERP, CCZ1, ARL16, COX20, HAND2-AS1, ARHGEF12, E2F5, ETNK2, FIGNL1, CCNK, CLASP1, GUCD1, CNKSR3, HARS1, ATM, ARL13B, DNAJC3, HELQ, VCF1, GSDMC, CDCA3, ERGIC2, HS1BP3, EXOSC7, DRP2,
ADPRH, ACSL1, GPD1L, INO80B, AHCTF1, MIR4453HG, FYCO1, GPR162, CDK11A, ADAMTS4, AKAP11, FAM124B, AQR, FBXO45, ATG4C, CAP1, ISY1, EXOC5, HECTD1, ZNG1B, GIPC1, CS, DIS3L2, CYRIA, VCF2,
ARID3B, FIBIN, CHD8, GLDC, GTF2IRD2, ACTR6, ARAP1, FHIP1B, C16orf46, IFT57, CCPG1, GRK5, GTF2H2C_2, FGF14-IT1, AHCYL2, ABRAXAS1, FEM1A, ACAT1, DDX42, IL7R, FILIP1, CHST3, ADK, DDX55, HMOX2,
H4C11, GAS7, DZANK1, BPGM, IFI44L, ILF3, DIS3, ERCC6L, CABCOCO1, B3GALNT2, EXOSC1, GIT1, ARPIN, INKA1, CAMTA1, FRA10AC1, HEXA-AS1, CEP162, DDX54, HMGXB3, EIF3F, LINC02913, DNAJC25-GNG10, FKBP11, CCDC124,
ARFGAP2, AGTR1, FAP, COMMD3-BMI1, DYNLL2, CORIN, B3GALT6, C3orf70, EXOC6, DCDC1, ALG11, ABL2, ATP1B3, AMPH, BOC, CWF19L1, GREB1L, ATIC, TCIM, EI24, C11orf52, GOLGA1, CCNB2, CHAMP1, CNPPD1,
AP1AR, CHAC2, HYOU1, ARSL, HTR7P1, ANAPC1, EDF1, FAM171A1, CCDC62, FPGT-TNNI3K, C1QL4, HPS5, DHCR7, CASK, FBXO46, GTF2H3, CCDC97, COPG1, IST1, CBX2, INPP5K, FOXM1, FBXL5, CLIC3, FAM66D,
CCNQ, CHUK, GNAL, CCDC28A, DICER1, FOXRED1, IL17D, HCN2, AGMAT, CDR2, IPMK, CFAP161, GPATCH3, ENO4, AUTS2, EXTL3, AIG1, HSPH1, DDB1, CDH18, ITGA9, DUSP23, IQCC, FECH, GLO1,
ENAH, HSPA12A, CAND2, CCDC163, C4orf51, CASKIN2, CGNL1, BTD, ARHGAP22, GRWD1, BAHCC1, FOXP2, GPRC5B, DNAI7, BRD4, DNAJB9, CFAP126, GSE1, TMEM268, EFS, AKAP7, EIF2B4, GEMIN6, CERCAM, CHEK2,
FAM227B, DAGLB, HACE1, COX19, GMPPB, CDK5RAP2, HOXC9, BBLN, ABTB1, ANKRD46, ASB3, CNNM2, CHIC1, MINDY3, DAPK2, HADHA, CAPN15, GPR3, HSD17B7, GPR176, CEP250, CAND1, CHAF1B, HFM1, LY6S-AS1,
GABPB2, SLIRP-OT1, FAR1, CIAO1, ATP6AP2, HIRA, AGPAT4, CORO1B, HDAC5, CHKB, HDAC4, CFAP70, FAF2, CYP1B1, CWC15, CYP2J2, AGBL2, H2AC13, ABHD17B, C9orf78, DHX8, CCNL2, FAM156A, GPR155, CEBPZ,
H2BC18, CSTF1, CEP41, ATXN7L1, GOSR1, ARSI, DSTYK, IDI1, GPATCH11, HNRNPA2B1, DDX11L2, FBXO3, CHST10, C19orf47, BUD13, GKAP1, MIDEAS, FAM89A, HAAO, ANKRD49, ERICH5, BRMS1, ARMC6, CENPL, ALKBH6,
GATC, CDKN2B-AS1, ZBED11, CHMP1A, DCXR, PATJ, DEPDC4, CNOT6L, ATP6V1D, WASHC3, FAM66B, HYI, BMS1, CD164, DDX28, CDK20, DNAJA2, HSPA6, COPE, ISG15, CHRNB1, CCDC6, ELP5, ACSF2, FEN1,
ITPKB, COPS7A, DNLZ, IPPK, CDC37, EIF2B5, FHL2, DPCD, HLA-H, DOK6, IMPDH1, INTS13, CDKL5, CRYZ, EEFSEC, CERT1, COQ5, CCT7, DIAPH3, DDX51, ERLEC1, CMKLR2, EIF2B2, COX16, IL12A,
AZIN1, APBA3, IRAK2, MIMS1, ALKBH3, CDK11B, AXIN1, FAHD2A, ALMS1, ARHGAP5, HECTD4, DIP2C, CDPF1, CCT2, ATXN7L2, DCAF17, ACAD8, GRK3, CCNJL, FBXL19-AS1, GPC2, CTNNAL1, HELLS, ARL5B, IRGQ,
APAF1, GBGT1, BZW2, CCDC74A, APEH, ALDH1A3, AMMECR1L, EPN1, CMBL, ACAD10, SIRAL1, VMA22, IRF3, CLOCK, FLT3LG, CARD8, H3C7, AVEN, B4GALT6, AFAP1L1, ANAPC2, GEN1, ACSS3, FAM151B, TEPSIN,
HAGH, AUH, GJC3, ATG14, ENPP1, HNRNPUL2, DEDD, CCNE1, GATD3, CFAP58, DNM1P46, GLRB, DYNC1H1, CTSV, BLVRB, C9orf163, GRK6, HAND2, GNL3, COX4I1, CEP57L1, HOMEZ, PIMREG, HABP4, DLX1,
GPSM1, BTBD8, BCAS2, ATG2B, BTC, GDPD5, INMT, FMN1, CACFD1, GON7, GDAP1, CNOT3, FSAF1, ZFTA, GPRC5A, ITGAV, BDH2, C1orf74, FBXO16, CTH, SVBP, COL18A1, DHRS1, FST, ITPRIP,
CCDC180, DNAJC14, IFI30, APBB3, CIB2, BTN3A3, HOMER2, EFHC2, ANAPC7, CYB5A, HAUS5, HS6ST1, ATP5PF, GMPR2, SHFL, AVPI1, FLJ30679, ANKRD33B, CUTA, EIF4ENIF1, GGCT, CLVS2, HES6, ALDH5A1, SGF29,
FAM86B2, CROT, GNAO1, DICER1-AS1, AVPR1B, ERH, CTTNBP2NL, GAP43, ATP6V0A2, DPY19L3, ARNT2, FAM86FP, GHITM, BCKDHA, ATRNL1, ALG2, EPM2A, CNTLN, ADAMTS12, ABCA6, G2E3, CELSR2, BORCS7-ASMT, CYFIP1, ATP1A1-AS1,
GSTM2, ILDR2, FBXL18, ATE1, HOXA13, GPS1, YWHAH-AS1, FMO5, AP3D1, DTWD2, HTR1B, ACTA2, ABCA3, FUNDC1, CCDC167, C22orf23, COX8A, IRAK1BP1, FXYD5, ABHD14A-ACY1, HACD1, DDX23, CEP135, CLU, ANKRD18A,
IFI27L2, DNAJC24, HSPA8, AAGAB, C1orf174, IDS, ANKIB1, CADPS2, COQ4, GABPA, DNAJC12, DAZAP2, MIGA2, CARF, HAUS2, DMAC2L, CHRNA5, DMGDH, FDFT1, CC2D2B, CCDC69, FAM161B, ATP5MJ, HSPB6, ABHD14B,
AK8, GALNT18, CYSTM1, DSN1, ARSA, BTN3A1, H4C8, ETFA, GUSBP2, HOXB7, CANX, FAM86EP, ATP8B3, EGOT, ACOT13, CUTC, CENPH, FAM221B, DPP7, HAS3, FRMD3, CCDC138, ITSN1, AKTIP, EFCAB7,
IP6K2, ELP1, ARMC2, FAHD1, CWF19L2, C12orf60, DOLPP1, EDNRA, ALCAM, AREL1, FERRY3, FHIP1A, BST1, ADCY9, ITGA2, ABCD1, DESI1, EMC2, ECD, COMMD6, ISY1-RAB43, CENPO, ISG20L2, AMFR, ELL3,
METTL26, CPSF2, ERCC6, RIMOC1, CENPA, ADGRB3, CCDC38, AGK, EXOC2, FOXRED2, FBXO2, CORO2B, B4GALNT4, MINDY2, CEP70, ABHD18, FAM222B, CLEC3B, RMC1, HIVEP3, ACSS1, CYYR1, HERC3, DLC1, HSD17B7P2,
FRK, APOL1, DMXL1, EEIG1, FGGY, GPX7, PABIR1, DUSP6, ISCA2, CELF1, FAM220A, CAMSAP1, ENSA, DNAAF4-CCPG1, HERC5, ENOX1, CMTM8, DDX24, CCDC157, ARHGAP5-AS1, DNAAF8, HLA-L, FAM162B, FAM111B, ELAVL2,
AIP, C3orf62, ACTR2, NIBAN2, DOCK11, HDAC6, H2AC20, BTBD6, IFI27L1, CBX7, EIF2B1, CFAP299, GRN, HSPB2-C11orf52, CYB5D2, CLXN, DNA2, DPY19L2, IRF2BP1, ELP2, GSTM1, CDK9, CYRIB, GGH, CCDC122,
DNPH1, GPR137C, CTR9, ANKRD40, CEP152, BCS1L, GDAP2, H2BC8, HMCN1, EXOC3, C9orf43, FARS2, DEF8, HGS, EFCAB12, ALG12, FBXO48, ACVR2B, CFAP263, CIPC, DBNDD1, CENPF, MRPL58, ASPHD1, AP3M1,
FLII, CHST14, ALDH1L1, FAM124A, CREB3L4, ADAM23, TRMO, ARL3, GRTP1, GHR, CGRRF1, CCDC137, CDKN3, C1orf115, IFI6, BTBD10, FLI1, CBFA2T2, TSLIG3C, DLX4, APCDD1, ASB16, DRC2, GPR68, ATP8A1,
DNAH14, CERKL, HDAC11, DNAJC27, FBXW7, CSPG4, CDV3, GLE1, B4GALNT1, DNAJC19, H2BC21, BRMS1L, CREBL2, EEIG2, FLJ36777, HUNK, FES, RUSF1, GTF2F2, FAM86C1P, DDX50, IFTAP, CEP290, CFAP53, GNPTAB,
DSCC1, COQ3, CISH, GLB1, GPRIN3, CD8A, FCSK, BORCS7, GORASP1, FMO4, ATP8B2, ANXA2R, INAFM1, CHKB-CPT1B, NIPSNAP2, EPHB6, DOP1A, CNPY2, HHIPL1, MTRES1, ARHGEF10, DPY19L4, GAB2, HAR1B, CEP85,
AGGF1, CDO1, DENND1B, CC2D1A, CBL, C19orf12, ANAPC16, HSCB, CFAP206, FAM131A, EIF3I, EMBP1, CEP20, ACADS, ENTPD5, H1-10, ERP29, CDC40, CHMP2B, ASB7, CYTL1, CTBS, GTPBP4, ABCC4, ATPSCKMT,
ENPEP, ACOX2, DLEU2, CDIN1, ABLIM1, FAM114A2, ILF2, INO80B-WBP1, DPY30, GNPDA1, BCAP31, JMJD7, DYM, ARHGEF37, COPS6, BRIX1, AIFM1, ABCD4, EIF2AK4, INMT-MINDY4, DCTN5, C1QTNF1, CCDC171, CCZ1B, ATAD2B,
INHBB, CEP89, HCFC2, CLIP1, CCNT1, APOBEC3G, ICA1L, ITM2C, CDC42EP5, GUSBP11, DUS2, C19orf44, CHTF8, IL11RA, CIAO2B, B3GALT5-AS1, FAM174B, BICD1, GAN, ACVR1C, DYNLRB2, DACT3, ANKRD13D, ACAD9, APBB2,
CFAP43, CCDC110, CDK4, RTRAF, DCAF13, GOLGA3, FAM20C, CXXC1P1, CMC1, G6PD, FANCB, HP1BP3, DOK4, BGN, CCDC34, ATP5F1C, EIF5, HMGN4, GNG12, EFNB3, DPH5, HHEX, ANKRD6, GCNT1, BRD8,
BORA, ENTREP3, FRMD8, ABCD2, ERMP1, CFAP52, CYBA, SLC49A4, GPN3, C8orf33, CC2D2A, EIF6, FCRLA, CD58, AKR7A3, BSN, CMIP, FAM76B, ASAP3, IRAK4, ABHD1, BBS5, GLMN, CDC26, CENATAC,
C8orf48, CATSPERG, COMMD9, ACTL6A, GSDMD, ERLIN1, CDK5R1, FAM86B1, SPMIP4, FBXO8, CTTN, ABCA5, C5orf46, HEATR6, CDADC1, DLL1, CD99L2, ARIH2OS, ERCC3, FAH, FRG1, H2BC26, FAAH, COA4, ANKMY2,
ENDOV, EGLN3, AKAP10, BTRC, GTF3C1, DENND5B, HEXA, EIF1AX, ACP1, DUSP16, CENPE, INSYN2A, CGGBP1, ARHGAP12, EXOC3-AS1, FCF1, IDE, IDH3A, HCG25, GCC2, HSPA13, DKK2, DPP3, FAXC, FUCA1,
ERBB2, RPP38-DT, CAV3, EXD3, C3AR1, ID3, ARHGEF2, DLX3, GTF3C4, EPHB3, HPS1, ARID5B, AMIGO3, ARPC4-TTLL3, DCLK1, CAT, CCDC181, CUEDC2, GOLT1B, SACK1H, BPNT1, DTX3L, ADAMTS19, ADRA2A, AFTPH,
CDC23, AIFM2, ARMC7, HENMT1, GNPNAT1, DNAJC28, DHX38, CCDC93, ATP9B, FAAP24, ERBB4, BCL11A, CTSC, EN1, C10orf67, CLDN23, CHCHD5, CAPN5, BATF3, DHRS12, CCDC83, ANTKMT, ERICH1, C2CD3, ANKRD36,
GOLGA2, FAN1, ANKRD26, H1-10-AS1, CIT, EID1, ETF1, ARFIP2, EIF2AK2, FRZB, GOLPH3L, HMG20A, IRF7, DGCR6, DNAL1, FBXO22, DERL2, FLJ13224, ENDOG, FAIM, GOT1, EXOSC2, IRF2, GPR153, CFLAR-AS1,
GMIP, H2AC8, AKIRIN1, ELMOD1, KICS2, EXOSC5, AASDHPPT, CDC42BPB, DEPDC1B, CREBBP, DNAJC25, CSTF2T, AZI2, CAPS2, HTR7, CLYBL, DUS4L, INPP5D, ARL2, RAMAC, HIF1A-AS2, BCAT2, GATB, FANCI, DNAAF1,
AMACR, ANKDD1A, CMSS1, COX7A2, C1QL1, FGFR1OP2, ARL6IP6, CALCRL, DIRAS3, CCDC150, COG8, CERS5, COL13A1, AKR1B1, FOS, ITPK1, HDGFL3, ARIH2, DYNLRB1, CFAP119, CAMK1D, HERC2P2, ENPP4, INO80D, CHTF18,
IDNK, FGF13, FDXACB1, DAP, GPAT3, GAPVD1, C4orf36, ECT2L, ARRDC1-AS1, IL24, DROSHA, FAM86HP, FANCF, C8orf82, FAM167A, FLVCR2, IZUMO1, DNAJB5, GNG10, BCO1, COG6, AIMP1, GNAS-AS1, FARP2, CACNB2,
AKT1S1, ADH5, GM2A, BLM, PAXX, FGL2, CYGB, GALK2, ANKRD20A5P, DGKD, DDX19A, CLNS1A, CPEB1, CRELD1, FBXO17, FUCA2, IDH3B, EIF1AD, CMPK2, GTF3C3, HEMK1, CFAP61, HACD4, HARS2, IRF6,
ATP5ME, HIP1, IFT88, ARL4C, GUSBP5, B3GNT9, FZD5, CFAP69, APOBEC3B, C6orf118, BANF1, CDHR2, CCS, DFFB, CAMK4, ALDH3A1, AS3MT, ARMC3, FOXQ1, GINS3, DNAJC10, EAF2, BRD3, ARHGAP44, DGAT2,
GNA14, FBXW8, GFOD2, CDC14A, DOCK3, GTPBP10, AMN1, ASXL2, ACER2, FBF1, JDP2, BTN2A1, VPS50, ATG16L2, BPHL, BIRC2, CCDC169, APEX2, C9orf85, ATP6V0D1, GRIPAP1, CLEC2B, ATPAF1, DEPDC5, ARFGEF3,
ARPIN-AP3S2, CAPRIN2, ING4, FANCA, INSR, GEMIN8, COA7, BTBD2, CFAP410, ERO1B, BRF2, HSD52, ADAR, DYRK3, ENDOD1, GOLGA5, CEP131, EPHA5, ITGB8, ETFB, CLPTM1, GSTM4, CASP4, ANKRD16, PUDP,
CRLS1, DUT, EFTUD2, HMCES, DUSP18, CHCHD6, EDRF1, CCDC121, FBXO25, DKFZP586I1420, ARV1, ECE2, CERK, FAM234A, ATP6V1E1, ECI1, C1orf56, ARHGAP1, EGR4, JADE2, CLMN, AXDND1, HERPUD2, ACIN1, DDX47,
GLRX, FAM91A1, CWC25, GPBP1L1, CYTH2, CTTNBP2, DTX2, C12orf56, GPX4, CBX3, CHCHD2, ABHD13, DCAF11, GLT8D1, ETV6, CENPQ, CCDC43, FAM117B, CENPN, AASDH, FUBP3, FAM76A, ANXA3, HMMR, DYRK2,
DTD2, IVD, DNMT3B, JMJD1C, AGPAT5, DNTTIP2, RNF32-DT, AADAT, CLSTN1, CHD4, IMPA1, DCAF4, BICRAL, ANKRD53, FAM162A, COMMD1, COQ8A, EIF3J, AP3S2, CDKN2D, DHRS4L1, GRIK1, COX5B, DKFZp451B082, FBXL17,
DNAAF19, GPATCH4, FAM201A, DDX11, DCTN1, TIMCC, BUB1, EBP, CLDN12, ACVR2A, EIF5B, SELENOI, GID8, ATRAID, GFPT1, CRYL1, EPRS1, COL21A1, FZD8, BICDL3P, ARHGEF28, DUSP2, ADAMTS3, GPCPD1, RIGI,
CAPG, TLCD3A, GAS2L3, HES4, BBS10, FAM13B, GIN1, GID4, EXOSC9, ADGB, ALKBH8, GPAM, E2F7, ELP4, F3, CSNK1G1, CMPK1, ITGB3, C21orf58, ING3, CASC2, DERL1, ABL1, BEND6, FIRRM,
FAM161A, ATOSA, GTF3C5, FNBP4, H2AC25, RUMY2, GREM2, ABCA17P, DNAH6, CCDC15, PRXL2B, BTBD7, GALNT3, ANKRA2, FTSJ3, CEP55, BLOC1S2, BCL2L12, IL6, IKBIP, GADD45G, FAF1, DNAJC17, HSPB2, CSTF2,
CAMK2N2, B3GAT3, AOX1, BCO2, ANGPTL2, CGN, CYFIP2, CCDC82, EHHADH, CYB561, AP4E1, ARRDC4, EMSY, DMXL2, CCDC3, ALG6, INTS4, H4C15, DCTPP1, ASTE1, IFIT3, BCL9L, DNM3, ARHGEF3, APOL6,
LINC02817, DXO, DDX6, CACNA2D1, FAM3A, ATP13A2, COX17, C1GALT1C1, EPHA4, DNAL4, AFMID, CMTM4, CFAP300, ALDH6A1, HSPA14, COL4A3, CEP72, DDX31, BMPR1A, CHCHD10, BBOF1, DCAF6, GANC, FLRT2, BRAP,
HES1, GPR173, DISC1, FNBP1, GALNT6, FPGT, CPSF7, CPNE8, DDX49, CDCA7, CIRSR, ALG3, VPS26C, CMAHP, KYAT3, HRAS, CENPBD1P, PLAAT1, ENTPD7, ACP2, ABHD6, PRXL2C, ASAH2B, CCDC24, DDX60,
BIK, INTS5, DCLRE1B, XTBD1, CINP, EPOP, CAMTA2, CTU1, AMPD2, GTF2F1, ADCK1, FICD, COPB1, IPO4, BTN3A2, CCDC61, ELOVL4, ABCG2, CACNA1G, HSD17B14, IL13RA1, GUSBP4, BRME1, GGPS1, IQCH,
ACAP3, BROX, FBXO47, CSTF3, INTS3, CRPPA, CPA4, DNAAF9, CDC42SE2, CSGALNACT2, HIGD2B, GPC1, DENND6B, CFAP298, CDK2, COX6A1, HBP1, AKIP1, ASB13, CPEB3, BBS12, FOXP4, APMAP, B3GNT1, CHPT1,
CDKN2A, CYB5R1, IPO9, ERP44, IMPA2, HECTD2, C3orf80, GBP2, FOXO4, CTNNBIP1, ETV5, IKBKG, CST6, C11orf65, DST, ECM2, APEX1, FRS3, ALG14, CRACR2A, CEP104, DIAPH1, CCDC159, DDOST, CUL3,
APH1B, GNPTG, BRPF1, DLST, CKAP5, ALDOA, ARSK, BRCA2, CNR1, GPR152, ATG3, FBXO33, SLEAR, COMMD4, ANKRD31, GAK, CDK7, CCDC59, CCDC57, CCNO, SPRING1, HDAC1, FAM47E-STBD1, DNAH3, DBF4,
HOXB5, JAKMIP2, CRB1, GHDC, DCAKD, CEP76, CLMB, H2BC13, CENPV, YJU2, ATP5MC2, CORO2A, DECR2, UTP4, GRB14, IFRD1, FKBP15, H2BC5, H2BC11, DUS1L, CORO1A, AIMP2, ABI3BP, GOT2, ATG10,
ISCA1, AKR1C1, HERC6, ECI2, ZNG1A, GTPBP3, ACACA, ADORA3, CLGN, INCENP, COMMD3, DTNA, CEP83, GADL1, CD320, GANAB, C5orf63, CAD, DNAJC27-AS1, C6orf132, DCUN1D2, APIP, CLDND1, BLVRA, EFHD1,
CMAS, COX18, ERI3, HELZ, ACSM3, DGCR5, TENT5D, ADAT2, IK, CDCP1, FLYWCH2, DENND2C

Gene set: H3K9ac_Muscle Satellite Cultured Cells
